Organism: Xenopus laevis
Source: Alliance of Genome Resources disease annotations
Evidence codes: IEA electronic annotation

Associated genes (2):
- gsn.L (gelsolin L homeolog): marker via orthology, IEA based on GSN (Hsa)
- gsn.S (gelsolin S homeolog): marker via orthology, IEA based on GSN (Hsa)

Disease: gas gangrene
A commensal bacterial infectious disease that results in infection, located in muscle tissue, has material basis in Clostridium perfringens, which produce gas that becomes trapped in the infected tissue. Gas gangrene usually develops after injuries or surgery. The infection has symptom large blisters, has symptom pain in the infected area, has symptom myonecrosis, has symptom gas production, and has symptom sepsis.
Identifier: DOID:9159
Synonyms: gas bacillus infection; gas gangrenes; myonecrosis
Parent terms: is a commensal bacterial infectious disease; is a muscle tissue disease; is a Clostridium Infections
